Organism: Homo sapiens
Source: Harmonizome dataset HPO Gene-Disease Associations
Set type: phenotype
Association: gene-phenotype associations by mapping disease genes to disease phenotypes
Measurement: association by data aggregation

Genes (42):
AAGAB, ABCC11, AKT1, APC, ATR, BRIP1, CDH1, CDK4, CDKN2A, CDKN2B, CDKN2D, CHEK2, COL14A1, CTNNB1, FGFR2, GNAS, IDH1, IDH2, KLLN, KRAS, MC1R, MDM2, MLH1, MSH2, MSH6,
PIK3CA, POT1, PPM1D, PRKAR1A, PRKN, PTEN, RB1CC1, SDHB, SDHC, SDHD, SLC67A1, STK11, TERT, TP53, TSG101, TWIST1, WRN

Gene list: neoplasm of the breast
A tumor (abnormal growth of tissue) of the breast. (Human Phenotype Ontology, HP_0100013)
Link: http://compbio.charite.de/hpoweb/showterm?id=HP:0100013
